Organism: Homo sapiens
Source: Harmonizome dataset COMPARTMENTS Text-mining Protein Localization Evidence Scores
Set type: cellular component
Association: protein-cellular component associations from automated text-mining of biomedical literature
Measurement: association by text-mining

Genes (9):
- IFNLR1 (interferon lambda receptor 1)
- IFNL3 (interferon lambda 3)
- IFNL2 (interferon lambda 2)
- IFNL1 (interferon lambda 1)
- OAS1 (2'-5'-oligoadenylate synthetase 1)
- TLR3 (toll like receptor 3)
- TLR8 (toll like receptor 8)
- APOBEC3G (apolipoprotein B mRNA editing enzyme catalytic subunit 3G)
- TLR7 (toll like receptor 7)

Gene set: interleukin-28 receptor complex
A protein complex that binds interleukin-28 and interleukin-29. Composed of two subunits, IL-28R alpha and IL-10R beta. (Gene Ontology, GO_0032002)
